Organism: Gallus gallus
Source: miRDB v6.0
Method: targets predicted by MirTarget, scored from 50 to 100; a score above 80 is most likely real

Predicted targets, score 80 to 90 (73):
- ABL1 (ABL proto-oncogene 1, non-receptor tyrosine kinase)
- ACSS1A (acyl-CoA synthetase short chain family member 1A)
- ADD3 (adducin 3 (gamma))
- APLN (apelin)
- ARHGAP18 (Rho GTPase activating protein 18)
- ASB6 (ankyrin repeat and SOCS box containing 6)
- AURKB (aurora kinase B)
- BBLN (bublin coiled coil protein)
- BORCS6 (BLOC-1 related complex subunit 6)
- BPIFB2 (BPI fold containing family B member 2)
- CALHM4 (calcium homeostasis modulator family member 4)
- CBL (Cbl proto-oncogene)
- CCDC59 (coiled-coil domain containing 59)
- CDKL5 (cyclin dependent kinase like 5)
- CHERP (calcium homeostasis endoplasmic reticulum protein)
- COL18A1 (collagen, type XVIII, alpha 1)
- CTDSPL2 (CTD small phosphatase like 2)
- DAAM1 (dishevelled associated activator of morphogenesis 1)
- DGKD (diacylglycerol kinase delta)
- EIF2AK2 (eukaryotic translation initiation factor 2 alpha kinase 2)
- GGCT (gamma-glutamylcyclotransferase)
- GNA13 (G protein subunit alpha 13)
- GRIA3 (glutamate ionotropic receptor AMPA type subunit 3)
- GRID1 (glutamate ionotropic receptor delta type subunit 1)
- GRK3 (G protein-coupled receptor kinase 3)
- GSTA2 (glutathione S-transferase alpha 2)
- GTF2H5 (general transcription factor IIH subunit 5)
- HAO2 (hydroxyacid oxidase 2)
- HTT (huntingtin)
- LFNG (LFNG O-fucosylpeptide 3-beta-N-acetylglucosaminyltransferase)
- LIMK2 (LIM domain kinase 2)
- LOC771560 (cytosolic phospholipase A2 epsilon-like)
- LRRC32 (leucine rich repeat containing 32)
- MED4 (mediator complex subunit 4)
- MMD2 (monocyte to macrophage differentiation associated 2)
- MMRN2 (multimerin 2)
- MRPS18A (mitochondrial ribosomal protein S18A)
- MVB12B (multivesicular body subunit 12B)
- MYD88 (MYD88 innate immune signal transduction adaptor)
- NAALADL2 (N-acetylated alpha-linked acidic dipeptidase like 2)
- NDST1 (N-deacetylase and N-sulfotransferase 1)
- NDST3 (N-deacetylase and N-sulfotransferase 3)
- NTN4 (netrin 4)
- PABIR2 (family with sequence similarity 122A)
- PAG1 (phosphoprotein membrane anchor with glycosphingolipid microdomains 1)
- PAXIP1 (PAX interacting protein 1)
- PIP4K2B (phosphatidylinositol-5-phosphate 4-kinase type 2 beta)
- POLL (DNA polymerase lambda)
- PPP2R5E (protein phosphatase 2 regulatory subunit B'epsilon)
- PROSER1 (proline and serine rich 1)
- PSAP (prosaposin)
- RBBP5 (RB binding protein 5, histone lysine methyltransferase complex subunit)
- RBM12 (RNA binding motif protein 12)
- RC3H2 (ring finger and CCCH-type domains 2)
- RNF44 (ring finger protein 44)
- SAMD12 (sterile alpha motif domain containing 12)
- SEPTIN2 (septin 2)
- SIX5 (SIX homeobox 5)
- SLC24A3 (solute carrier family 24 member 3)
- SLC43A2 (solute carrier family 43 member 2)
- SLC51AL (organic solute transporter subunit alpha-like)
- TGM3 (transglutaminase 3)
- TMED8 (transmembrane p24 trafficking protein family member 8)
- TMSB4B (thymosin beta 4B)
- TPRN (taperin)
- TTC7A (tetratricopeptide repeat domain 7A)
- TYW5 (tRNA-yW synthesizing protein 5)
- VASH1 (vasohibin 1)
- WDFY1 (WD repeat and FYVE domain containing 1)
- WEE1 (WEE1 G2 checkpoint kinase)
- WNK1 (WNK lysine deficient protein kinase 1)
- ZBTB7C (zinc finger and BTB domain containing 7C)
- ZDHHC14 (zinc finger DHHC-type containing 14)

Predicted targets, score 90 to 100 (36):
- TLL1 (tolloid like 1)
- RAB1B (RAB1B, member RAS oncogene family)
- EDC3 (enhancer of mRNA decapping 3)
- SPPL3 (signal peptide peptidase like 3)
- ADAMTS6 (ADAM metallopeptidase with thrombospondin type 1 motif 6)
- RALGPS2 (Ral GEF with PH domain and SH3 binding motif 2)
- ADAM17 (ADAM metallopeptidase domain 17)
- IRF2 (interferon regulatory factor 2)
- EVA1A (eva-1 homolog A, regulator of programmed cell death)
- CCNJ (cyclin J)
- AR (androgen receptor)
- CD247 (CD247 molecule)
- SHB (SH2 domain containing adaptor protein B)
- TARDBP (TAR DNA binding protein)
- DACH1 (dachshund family transcription factor 1)
- SCN9A (sodium voltage-gated channel alpha subunit 9)
- COL4A1 (collagen type IV alpha 1 chain)
- DDR2L (discoidin domain receptor tyrosine kinase 2 like)
- LRP4 (LDL receptor related protein 4)
- EIF5A2 (eukaryotic translation initiation factor 5A2)
- ATP2B1 (ATPase plasma membrane Ca2+ transporting 1)
- TOR4A (torsin family 4 member A)
- BICC1 (BicC family RNA binding protein 1)
- MIA3 (MIA family member 3, ER export factor)
- ADAM10 (ADAM metallopeptidase domain 10)
- ADGRL2 (adhesion G protein-coupled receptor L2)
- EXOC7 (exocyst complex component 7)
- ITGA6 (integrin subunit alpha 6)
- RAP1B (RAP1B, member of RAS oncogene family)
- BHLHE40 (basic helix-loop-helix family member e40)
- NOS1 (nitric oxide synthase 1)
- KIF1B (kinesin family member 1B)
- ARHGAP5 (Rho GTPase activating protein 5)
- HSPH1 (heat shock protein family H (Hsp110) member 1)
- HELLS (helicase, lymphoid-specific)
- PIP4K2A (phosphatidylinositol-5-phosphate 4-kinase type 2 alpha)

Transcript models since retired from RefSeq, score 80 or more (51):
XM_004935657, XM_004936202, XM_004939933, XM_004939934, XM_004940143, XM_015275217, XM_015275218, XM_015275220, XM_015275221, XM_015275222, XM_015275228, XM_015276157, XM_015276158, XM_015277145, XM_015277146, XM_015277823, XM_015277824, XM_015279514, XM_015279671, XM_015279674, XM_015282854, XM_015283610, XM_015283644, XM_015283950, XM_015283951,
XM_015284534, XM_015284824, XM_015284825, XM_015285157, XM_015285158, XM_015285159, XM_015285688, XM_015286890, XM_015287398, XM_015287892, XM_015287964, XM_015288522, XM_015289642, XM_015290287, XM_015290375, XM_015291651, XM_015294390, XM_015294874, XM_015295158, XM_015295160, XM_015295833, XM_015298822, XM_015298862, XM_015298864, XM_015299519,
XM_015299835

microRNA: gga-miR-6612-5p
